PMC5561164-41598 2017 8902 MOESM3 ESM.xls-DN-Gene
Homo sapiens, Enrichr library Rummagene signatures

Study: PMC5561164
Set type: gene sets mined from supplementary tables of open-access papers
Resource: https://rummagene.com/

Labelled down (138):
KCNJ2, TUBA4A, PACS1, GH2, THRB, CRYAB, MLH1, THRA, GH1, KLHL7, STAT3, TECTA, KRT16, SPTLC1, ZNF408, GJB3, HNF1B, SCN5A, TNNI3K, GJA1, CEBPA, ZFYVE27, KRT14, CSH2, COL4A3,
ATR, FGFR1, VAPB, KCNC1, KRT74, KCNC3, ANKH, GLI2, TP63, TBX18, AFG3L2, TUBB4A, GNB4, ATL3, PPARG, KRT12, FBN1, LBR, NKX2-5, CSH1, PPP2R1A, FXYD2, KRT6B, ALX4, KIF1A,
MATN3, COL2A1, DEAF1, KIF5C, EFHC1, KRT6C, KRT6A, PROKR2, SMARCA2, AVP, GJB2, ITPR1, KCND3, KCNQ4, KRT9, TUBG1, WNT4, CDC73, ZBTB20, UMOD, NR5A1, WT1, COL7A1, BEST1, PRNP,
CASR, RBP4, ALDH18A1, PPP2R5D, POU4F3, EGR2, NOBOX, ATM, IRF6, SOST, BMPR1B, KIF2A, SYNE1, DNM1L, KIF5A, CBL, STAT1, FPGT-TNNI3K, GNAI3, CACNA1A, SHH, COPA, SYT2, KCNB1, KIT,
HCN4, CLCN1, KCNQ1, SCN3B, DNM1, PDE4D, PMP22, MYH11, ITGB3, MITF, ETV6, GJB6, TPM2, PTPN11, COMP, PDX1, KCNH2, COCH, SLC25A4, SLC30A2, EHHADH, CSHL1, NALCN, VWF, SCN2A,
PAX3, KCNA1, MYH7, SFTPC, CAV3, CHMP2B, PAX6, FAS, PITX2, NIPA1, ATL1, PSTPIP1, CPT1C
